Relations of Homo sapiens RPIA in MSigDB transcription factor motif sets, through Pathway Commons

RPIA has its expression controlled by GATA1; HIF1A; MYC; MYCN; NHLH1; SP1; TFAP2A; TFAP2C; VSX1; YY1.